SAMD4A
Homo sapiens, Enrichr library BioPlex 2017

Set type: proteins that physically interact with the named protein or belong to its complex
Resource: http://bioplex.hms.harvard.edu/

Genes (12):
YWHAB, YWHAG, GAN, YWHAH, YWHAZ, SAMD4B, TNIP1, YWHAE, CSDE1, INPPL1, DDB2, PDP1
